Relations of Homo sapiens ANKK1 in curated interaction databases, through Pathway Commons

ANKK1 interacts with C12orf57 (IntAct/BioGRID) [PMID 32296183]; C2CD6 (IntAct/BioGRID) [PMID 32296183]; CDC37 (BioGRID) [PMID 33961781]; CHN1 (IntAct/BioGRID) [PMID 32296183]; CHN2 (IntAct/BioGRID) [PMID 32296183]; DNAJB6 (IntAct/BioGRID) [PMID 32707033]; ESRP2 (BioGRID) [PMID 33961781]; FKBP5 (IntAct/BioGRID) [PMID 32707033]; GRIN1 (BioGRID) [PMID 33961781]; HIF1AN (IntAct/BioGRID) [PMID 32296183, 32707033, 33961781]; HMGN1 (IntAct/BioGRID) [PMID 32707033]; HSP90AA1 (IntAct/BioGRID) [PMID 32707033, 33961781]; HSP90AB1 (IntAct/BioGRID) [PMID 32707033, 33961781]; HSP90AB4P (BioGRID) [PMID 33961781]; HSPA1A (BioGRID) [PMID 33961781]; HSPA1B (BioGRID) [PMID 33961781]; HSPA1L (BioGRID) [PMID 33961781]; HSPA7 (BioGRID) [PMID 33961781]; LACRT (IntAct/BioGRID) [PMID 32707033]; NME7 (BioGRID) [PMID 33961781]; PHKA1 (BioGRID) [PMID 33961781]; PRB3 (IntAct/BioGRID) [PMID 32707033]; PRR14L (BioGRID) [PMID 33961781]; SELENOO (BioGRID) [PMID 33961781]; SERPINB3 (IntAct/BioGRID) [PMID 32707033].
ANKK1 interacts with SERPINB4 (BioGRID) [PMID 33961781]; SMC2 (IntAct/BioGRID) [PMID 32707033]; SMC3 (BioGRID) [PMID 31010829]; STAG2 (BioGRID) [PMID 31010829]; STIP1 (IntAct/BioGRID) [PMID 32707033]; STUB1 (IntAct/BioGRID) [PMID 32707033]; YEATS4 (IntAct/BioGRID) [PMID 32296183, 32707033].